Harman
Homo sapiens, DSigDB

Evidence: PubChem bioassay activity

Targets (7):
- ATAD5 (ATPase family AAA domain containing 5): Potency 9.1962 uM
- CYP1A2 (cytochrome P450 family 1 subfamily A member 2)
- CYP2D6 (cytochrome P450 family 2 subfamily D member 6 (gene/pseudogene)): Potency 10.0 uM
- CYP3A4 (cytochrome P450 family 3 subfamily A member 4): Potency 3.9811 uM
- KLK7 (kallikrein related peptidase 7)
- RAD54L (RAD54 like): AC50_uM 58.37 uM
- TDP1 (tyrosyl-DNA phosphodiesterase 1): Potency 23.715 uM
